Organism: Homo sapiens
Source: KEA3, KinomeScan library
Content: kinases bound by a drug in KINOMEscan assays

Kinases bound (228):
AAK1, ABL1, ABL2, ACVR1, ACVR1B, ACVR2B, ACVRL1, AKT2, ALK, AMPK, ANKK1, AURKA, AURKB, AURKC, AXL, BLK, BMP2K, BMPR1A, BMPR1B, BMPR2, BRAF, BRSK1, BRSK2, CAMK1, CAMK1D,
CAMK1G, CAMK2A, CAMK2B, CAMKK2, CASK, CDK13, CDK16, CDK2, CDK4, CDK7, CDKL1, CDKL2, CDKL3, CDKL5, CHUK, CILK1, CIT, CLK1, CLK2, CLK3, CLK4, COQ8A, COQ8B, CSK, CSNK1A1,
CSNK1A1L, CSNK1D, CSNK1E, CSNK1G3, CSNK2A1, CSNK2A2, DAPK1, DAPK2, DAPK3, DCLK1, DDR2, DSTYK, DYRK1A, DYRK1B, DYRK2, EGFR, EIF2AK2, EIF2AK4, EPHA1, EPHA2, EPHA3, EPHA4, EPHA5, EPHA6, EPHA7,
EPHB1, EPHB2, EPHB4, EPHB6, ERBB3, ERN1, FGR, FLT3, FLT4, FRK, FYN, GAK, GRK1, GRK4, GRK7, HCK, HIPK1, HIPK2, HIPK3, HIPK4, HUNK, IKBKB, IKBKE, IRAK1, IRAK3,
IRAK4, JAK1, JAK2, JAK3, KC1G1, KC1G2, KIT, KKCC1, KPCD3, LATS2, LCK, LIMK1, LIMK2, LRRK2, LTK, LYN, M3K2, MAP3K19, MAP3K20, MAP3K3, MAP3K7, MAP4K2, MAP4K5, MAPK10, MAPK15,
MAPK8, MELK, MERTK, MET, MINK1, MK09, MK11, MK12, MK14, MKNK2, MP2K3, MP2K4, MP2K5, MP2K6, MTOR, MYLK, MYLK4, NEK1, NEK4, NEK5, NEK6, NEK7, NEK9, NLK, NTRK1,
NTRK2, NUAK2, OSR1, PAK2, PAK3, PFCDPK1, PGFRB, PHKG2, PI42C, PI4KB, PIK3C2B, PIK3C2G, PIK3CA, PIK3CB, PIK3CD, PIK3CG, PIM1, PIM3, PIP4K2B, PIP5K1A, PIP5K1C, PKNB, PLK1, PLK2, PLK3,
PLK4, RET, RIOK1, RIOK2, RIOK3, RIPK2, RIPK4, ROCK1, ROCK2, ROS1, RPS6KA1, RPS6KA2, RPS6KA3, RPS6KA4, RPS6KA5, RPS6KA6, RPS6KB1, SIK1, SLK, SNRK, SRC, SRMS, SRPK3, STK10, STK16,
STK17A, STK17B, STK25, STK32C, STK33, STK35, STK36, SYK, TAOK1, TAOK2, TAOK3, TBK1, TEK, TGFBR1, TGFBR2, TLK1, TLK2, TNIK, TNK1, TTK, TXK, TYK2, ULK1, ULK2, ULK3,
VGFR1, VRK2, ZAP70

Set: CP466722
